# BMPR1A (bone morphogenetic protein receptor type 1A)

Organism: Homo sapiens
Source: KEA3, PhosD.All library
Content: substrates predicted by PhosD

Predicted substrates (153):
PRKACA, DAB2, PTPN21, TIAM1, RUFY1, MCM2, PTPN6, RUVBL1, PSTPIP1, SLA2, CYTH1, TRAF6, SARS1, ACVR1B, BMX, KDR, GAB2, CHUK, PIK3R1, DEF6, INPP5D, PIM1, ERBB3, SHB, EIF1AX,
MELK, VCP, PTK2B, MET, TRIM28, NFKB2, MAP3K14, WAS, NOTCH1, RAF1, SMG1, EIF2AK2, LYN, PIK3CA, TEC, LIMS1, PDPK1, PAK1, BTK, MAP4K1, VAV1, DYNC1H1, MAP3K7, AIRE, IRS1,
RUVBL2, DBNL, SLA, CDK2, RNF2, SYK, NCF4, STAT5A, FYN, MCM5, ZMYND11, MAP3K3, KIT, RPA2, TRRAP, RIPK3, RPA1, GRK2, PLCG1, ITK, SRC, PRKCB, BCL3, NFKB1, BCAR3,
RASGRP3, TRAF2, SH3BP2, IBTK, EIF2AK1, STAT1, ING3, IRAK1, PLCB1, ASB3, GSK3A, RASA1, POT1, STAT3, SH2D4A, EIF2S1, SMURF1, TRIM41, CBL, CSK, SH2B3, PRKCA, FGR, PRKCZ, MCM6,
TNIK, ABL1, MAP3K8, PRKCQ, PRKDC, INSR, PIK3CB, MAPK1, HLCS, ZAP70, BMPR2, PLD2, EIF2AK3, EGFR, CSNK2A1, RPA3, LCK, PRKCD, PTK2, GAB1, GRK5, ERBB2, IKBKB, CDK9, FHL1,
NTPCR, LCP2, CRK, IGF1R, IKBKE, MAPK3, STAP1, NEDD4L, PTPN3, RANBP2, BIN1, AFAP1, BMPR1A, SHC1, GRB2, MTOR, SOS1, DYRK1A, NCK1, RUFY2, GPN1, EEA1, AKT3, TBK1, NUMB,
ACVR1, CBLB, USP49
